Organism: Homo sapiens
Source: miEAA, NPInter mature

microRNAs (10):
hsa-miR-1233-3p, hsa-miR-3141, hsa-miR-124-3p, hsa-miR-326, hsa-miR-665, hsa-miR-423-3p, hsa-miR-4316, hsa-miR-125a-3p, hsa-miR-1827, hsa-miR-125b-5p

microRNA set: ARRDC1
